intermediate stratum of r1Ve
Mus musculus, Enrichr library Allen Brain Atlas

Set type: genes expressed above or below the brain average in a brain structure
Resource: http://www.brain-map.org/

Up-regulated or higher (301):
Abhd3 Acadsb Adam30 Adamts16 Adamts3 Adap2 Agtr2 Ak8 Akap14 Aktip Ankfn1 Ano10 Ano7 Anxa9 Ap4e1 Apeh Apol8 Aqp1 Arl9 Asb17 Atad2b Atf1 Atp11a Atp1a4 B3gnt7
Baz2b Best1 Brms1 C11ORF63 C1ORF158 C3ORF17 C5ORF63 C7ORF55 C8ORF82 Ca7 Cables2 Cacybp Cad Calcb Card11 Card9 Cass4 Cast Cbfb Cc2d1b Ccdc126 Ccdc14 Ccdc38 Ccdc42 Ccnd3
Ccr2 Ccr3 CCT8L2 Cd2ap Cdh15 Cdx4 Cetn2 Cfap263 Cfap65 Cfl2 Cgrrf1 Chpf Cklf CLCA4 Clic3 Cmc1 Ccr4 Coq10a Gip Ctnna1 Cwf19l2 Dbh Dcaf15 Ddt Ddx51
Dhrs9 Dio1 Dipk1c Dmc1 Dok7 Edn1 Efhc2 Efs Egflam Elovl5 Elovl7 Emx2 Enpp6 Esrrb Esrrg Exph5 F5 Fbxo40 Fbxw10 Fez2 Fitm2 Foxf1 Frat2 Fut9 Fyttd1
Gbgt1 Gemin7 Gfer Ggps1 Ghrl Gimap1-gimap5 Gjb5 Glud1 Gmppb Gna14 Gnpnat1 Golim4 Grin2d Gsdmd Gsdme Gtf2b Gucy2f Hadhb Hars1 Has1 Hccs Hdx Hibch Hif1an Higd1b
Hmgxb4 Dap Il12rb2 Il6st Ing3 Inhba Ints2 Ipo8 Itga9 Itgb1bp2 Itpr2 Kank4 Kazald1 Kcnj1 Kctd8 KIAA1614 Kirrel1 Sco1 Klk10 Klk14 Krtdap Lgals1 Lgals2 Limd1 LOC101928991
Lrig3 Lrrc1 Lrrc10b Lrrc26 Lrrc3c Lypd4 Mad2l1bp Maoa Marveld3 Mis18bp1 Mkks Mnx1 Mrpl10 Mrpl34 Muc5b Mucl3 Myadml2 Myo1d Myo6 Myom2 Naalad2 Naglu Nalcn Ndufc1 Nectin4
Neurog2 Ngfr Nipbl Nog Nop10 Nr0b2 Nup37 Ocel1 Odf1 Ogdhl Oit3 Or8i2 Orai3 Ostn Ovch2 Ovgp1 P2rx5 Pals1 Pcbd1 Pcolce2 Pcyt1a Pdcd2 Pde12 Pde6h Pear1
Phox2b Phpt1 Pjvk Pla2g12a Plaa Plau Plcd4 Rpa2 Pom121l2 Ppp1r3d Ppp3cc Ppp3r2 Pkd2 Prmt9 Prox2 Prps2 Prr15 Ptafr Pth Pyroxd2 Qrsl1 Rac3 Rassf6 Rbak Rbm3
Rftn2 Rhbdd3 Rilp Rassf4 Rlim Rnf19a Rpgrip1l Rpp14 Rragb S100a1 S100a13 S100b Sall4 Samd4 Saxo6 Scgb3a1 Senp5 Serpina9 Sesn2 Spp1 Sgpp2 Slc10a6 Slc24a5 Slc25a13 Slc31a1
Slc6a2 SLFN12L Smad6 Smad9 Smc1a Socs4 Sostdc1 Spata22 Spr Stard9 Stk24 Stk33 Sumo3 Sync Syt3 Taf6l Taf9b Tbc1d9 Tchp Thg1l Timm10 Timm8a1 Tk1 Tmem151b Trim14
Trim36 Trim47 Tsen15 Tspan12 Ttk Ttc16 Ttc23l Ube2u Ube2v2 Unc45b Unc5cl Upp2 Wdfy2 Wdr59 Wls Xaf1 Zbbx Zdhhc1 Zdhhc3 Zfp30 Zfp62 Zmat1 ZNF274 ZNF444 ZNF449
ZNF454

Down-regulated or lower (300):
Casp8ap2 Bspry Lmo1 Rnf121 Pbk Ano2 Adcy4 Tfap2d Rnf186 Vwa5a Tsga13 Mthfr Gria1 Rfc4 Exosc2 Plekhm3 Nxph2 Hddc3 Zfp667 Kel Mbl2 Cxcl13 Erc2 Galnt14 Arl6
A4galt Adcy6 Ltf Nr5a1 Syt5 Gnb2 Reep2 Pcdha10 Glt6d1 Npy Anxa13 Tmem119 Ccdc116 Crip1 Ucp1 Gfpt2 Hpx Or10j5 Mansc1 Col25a1 Lrtm1 Med7 Tmem59 Jph4 Fhl5
TMEM110-MUSTN1 Foxj2 COMMD3-BMI1 Rcc1l C19ORF43 Utp4 Gnat2 Dpt Pde4b Pdia3 Lypd6 Sectm1b Sh3rf3 Brms1l Chrna5 Dscam Cd180 Cacna1e Gjb2 Il4 Gpm6a Crebzf Ccn4 Fah Wnt8a
Rcn3 Pcdha11 Dync2h1 Cnga4 Slc44a3 Dpagt1 Mcm3 Cwh43 Gpr55 Rbm34 Khsrp Eif4enif1 Pcdhga12 Scn2b Nlgn2 Bpifb4 Sgip1 Erp29 Plac1 ZNF780A Egln3 Ube2k Cryl1 Uqcrq Calhm5
Fmo1 Vps11 ZNF384 Pcdha5 Hspa2 Bcl11a Nlrp2 Poglut2 Hlf Trpm1 Kctd4 Npy1r Col6a2 Aurka Noc2l Pcdh18 Cwc15 Btg3 Nt5e Enpp3 Ccnj Zmynd11 Sh3yl1 Kcna5 Ddx5
Eif3m Rxfp3 Kcnj2 Pth2r Lyzl4 Igfbpl1 Trpv1 Ube2g2 Slc66a1 Acvr2b Zmynd8 Ggt1 Samd11 Ap4m1 Erp27 Cxcl2 Sf3a1 Ssbp4 Sltm Pamr1 Mpzl2 Necab2 Slc35a1 Eftud2 Myocd
Clspn Rnf2 Rims2 Fcgr2b Washc1 Eps8l2 Stx1a Utp15 Uqcrc1 Mos Ramp2 Fblim1 Dmbt1 Wbp2nl Klc1 Adgrf1 LOC728392 Dclre1b Spag5 Ccnd1 Hspb7 Myo3b Dhfr Pou4f3 Ca4
Lhfpl2 Sspn Tial1 Utp18 Clrn3 Kdm4b Enox1 Gap43 Lin9 Cntnap3 Tlr9 Xrcc4 Slc7a7 Il34 Svbp Sfxn2 Pja2 Grin1 Egr1 Kynu Anks4b Osbpl3 Gsto2 Twf2 Tmem79
ZNF3 Lrrc45 Gabra4 Parp9 Xrcc2 Ube2z Bdnf Prkar2b Nadsyn1 Prdm6 Lrrc40 Pcdhga11 Cyc1 Camk2a Rlbp1 Ap3m2 Nck2 Ifit1bl2 Flrt3 Barhl2 Surf6 Ca8 Vkorc1 Itm2c Sema4d
Boll Cd163 Rbm4b Dera Rab11fip3 Cdh11 Dcaf7 Il1rapl1 Lipc Gask1b Grik5 Asb15 Ociad2 Smtn Ramp1 Dapk2 Ptprt Htr1a Ankrd39 Crabp1 Ripply3 Itga11 Snrnp70 Nos3 Prox1
Rfx3 P2ry12 Grm7 Prrc2b Arf3 Mfsd2a Gtf3c5 Cldn6 Cd320 Hacd4 Arf6 Ercc8 Samsn1 Ifnar1 Ppef2 Cldn7 Peli1 Vip Nme3 Cdca7 Nnmt Cby1 Rfx1 Dpf1 Atxn2l
Tnfsf13 Ptpn7 Ciao3 Farp2 Jam2 Adam20 Gabrb1 Gprasp1 Gtf3c2 C21ORF59 Avpr1a Ptx3 Prpf38b Espl1 Cdrt4 Cdk1 Fbxl16 Nectin2 Cdk20 Ccnb2 Mtbp Scgb3a2 Cnpy4 Bet1 Tgfb1i1
